# ATP-dependent protein binding (GO:0043008)

Organism: Homo sapiens
Source: miEAA, GO Annotations indirect mature

microRNAs (166):
hsa-miR-6747-5p, hsa-miR-17-3p, hsa-miR-4447, hsa-miR-214-3p, hsa-miR-4723-5p, hsa-miR-548g-5p, hsa-miR-323a-5p, hsa-miR-6782-5p, hsa-miR-615-3p, hsa-miR-4779, hsa-miR-3613-3p, hsa-miR-6893-3p, hsa-miR-199b-3p, hsa-miR-6510-5p, hsa-miR-342-5p, hsa-miR-5698, hsa-miR-92a-2-5p, hsa-miR-501-5p, hsa-miR-4641, hsa-miR-6751-5p, hsa-miR-7111-5p, hsa-miR-6499-3p, hsa-miR-4266, hsa-miR-6876-3p, hsa-miR-4786-3p,
hsa-miR-939-5p, hsa-miR-30d-5p, hsa-miR-93-5p, hsa-miR-27b-3p, hsa-miR-4426, hsa-miR-920, hsa-miR-6798-5p, hsa-miR-626, hsa-miR-877-3p, hsa-miR-6812-5p, hsa-miR-193b-3p, hsa-miR-1233-5p, hsa-miR-3187-3p, hsa-miR-6828-5p, hsa-miR-30c-5p, hsa-miR-4298, hsa-miR-6719-3p, hsa-miR-6794-5p, hsa-miR-3129-5p, hsa-miR-1226-3p, hsa-miR-4530, hsa-miR-129-2-3p, hsa-miR-4651, hsa-miR-3619-5p, hsa-miR-296-3p,
hsa-miR-4526, hsa-miR-671-5p, hsa-miR-335-5p, hsa-miR-7110-5p, hsa-miR-548aw, hsa-miR-1302, hsa-miR-1909-3p, hsa-miR-6846-5p, hsa-miR-4489, hsa-miR-5591-5p, hsa-miR-6870-5p, hsa-miR-4529-5p, hsa-miR-1-3p, hsa-miR-4433a-3p, hsa-miR-6730-3p, hsa-miR-2115-3p, hsa-miR-486-3p, hsa-miR-676-5p, hsa-miR-6803-5p, hsa-miR-455-3p, hsa-miR-3191-3p, hsa-miR-93-3p, hsa-miR-6079, hsa-miR-651-5p, hsa-miR-6816-3p,
hsa-miR-203a-5p, hsa-miR-6884-5p, hsa-miR-3651, hsa-miR-6758-5p, hsa-miR-505-5p, hsa-miR-4283, hsa-miR-608, hsa-miR-6842-5p, hsa-miR-4662b, hsa-miR-484, hsa-miR-3144-5p, hsa-miR-103b, hsa-miR-4648, hsa-miR-3117-5p, hsa-miR-548f-5p, hsa-miR-142-3p, hsa-miR-370-3p, hsa-miR-4695-5p, hsa-miR-151a-3p, hsa-miR-6726-5p, hsa-miR-5011-5p, hsa-miR-548aj-5p, hsa-miR-4675, hsa-miR-6716-5p, hsa-miR-5003-5p,
hsa-miR-876-3p, hsa-miR-6722-3p, hsa-miR-6890-5p, hsa-miR-194-3p, hsa-miR-4716-3p, hsa-miR-6873-5p, hsa-miR-1238-5p, hsa-miR-3675-5p, hsa-miR-30e-5p, hsa-miR-324-3p, hsa-miR-4256, hsa-miR-6848-5p, hsa-miR-6752-5p, hsa-miR-4472, hsa-miR-634, hsa-miR-7976, hsa-miR-320a-3p, hsa-miR-129-1-3p, hsa-miR-485-5p, hsa-miR-4697-5p, hsa-miR-98-5p, hsa-miR-30a-5p, hsa-miR-6827-5p, hsa-miR-190a-3p, hsa-miR-1343-5p,
hsa-miR-4801, hsa-miR-1468-3p, hsa-miR-4647, hsa-miR-4688, hsa-miR-5680, hsa-miR-186-5p, hsa-miR-4300, hsa-miR-4433b-3p, hsa-miR-126-3p, hsa-miR-4731-3p, hsa-miR-4741, hsa-miR-6779-3p, hsa-miR-6832-5p, hsa-miR-4488, hsa-miR-92a-3p, hsa-miR-6766-5p, hsa-miR-6737-5p, hsa-miR-6778-5p, hsa-miR-4652-5p, hsa-miR-199a-3p, hsa-miR-6835-5p, hsa-miR-181d-5p, hsa-miR-4768-3p, hsa-miR-4687-5p, hsa-miR-761,
hsa-miR-1229-3p, hsa-miR-299-5p, hsa-miR-6090, hsa-miR-1237-5p, hsa-miR-185-3p, hsa-miR-6856-5p, hsa-miR-30b-5p, hsa-miR-3660, hsa-miR-6756-5p, hsa-miR-6810-5p, hsa-miR-4664-5p, hsa-miR-6819-5p, hsa-miR-8076, hsa-miR-548x-5p, hsa-miR-15b-5p, hsa-miR-6743-5p
